coenzyme A metabolic process
Homo sapiens, Gene Ontology annotations

The chemical reactions and pathways involving coenzyme A, 3'-phosphoadenosine-(5')diphospho(4')pantatheine, an acyl carrier in many acylation and acyl-transfer reactions in which the intermediate is a thiol ester.

Identifier: GO:0015936
Synonyms: CoA metabolism; coenzyme A metabolism
Parent terms: is a nucleoside phosphate metabolic process; is a sulfur compound metabolic process; is a purine-containing compound metabolic process
Child terms with annotated genes: coenzyme A biosynthetic process (10); coenzyme A catabolic process (4)
Aspect: biological process
Evidence codes: IDA direct assay; IEA electronic annotation; ISS sequence or structural similarity; TAS traceable author statement

Genes annotated directly (5):
- ACAT1 (acetyl-CoA acetyltransferase 1): involved in, IDA PMID:17371050
- ACLY (ATP citrate lyase): involved in, TAS PMID:1371749; IDA PMID:31873304
- CROT (carnitine O-octanoyltransferase): involved in, ISS; IEA
- HMGCR (3-hydroxy-3-methylglutaryl-CoA reductase): involved in, IEA
- MCCC2 (methylcrotonyl-CoA carboxylase subunit 2): involved in, IEA

Complexes and other annotated entities (1):
- ATP citrate synthase complex: involved in, IDA PMID:31873304

Further genes annotated to more specific terms (13):
NUDT8, PANK4, VNN1, ACOT7, PPCS, PANK2, PANK1, NUDT19, DCAKD, PANK3, PPCDC, NUDT7, COASY
